GO term: nuclear inner membrane organization
Species: Rattus norvegicus
Database: Gene Ontology annotations
Description: A process that is carried out at the cellular level which results in the assembly, arrangement of constituent parts, or disassembly of the nuclear inner membrane.
Identifier: GO:0071765
Synonyms: nuclear inner membrane organisation
Parent terms: is a nuclear membrane organization
Aspect: biological process
Evidence codes: IEA electronic annotation; ISO sequence orthology

Genes annotated directly (1):
- Tardbp (TAR DNA binding protein): involved in, IEA; ISO
